# TG(18:2(9Z,12Z)/20:5(5Z,8Z,11Z,14Z,17Z)/20:4(5Z,8Z,11Z,14Z))

Organism: Homo sapiens
Source: Harmonizome dataset HMDB Metabolites of Enzymes
Set type: metabolite
Association: protein-metabolite associations by manual literature curation
Measurement: association by literature curation

Genes (34):
- APOA1 (apolipoprotein A1)
- APOA4 (apolipoprotein A4)
- APOA5 (apolipoprotein A5)
- APOB (apolipoprotein B)
- APOC3 (apolipoprotein C3)
- APOE (apolipoprotein E)
- CD36 (CD36 molecule (CD36 blood group))
- CEL (carboxyl ester lipase)
- CES1 (carboxylesterase 1)
- CETP (cholesteryl ester transfer protein)
- CPT1A (carnitine palmitoyltransferase 1A)
- CPT1B (carnitine palmitoyltransferase 1B)
- CPT2 (carnitine palmitoyltransferase 2)
- DGAT1 (diacylglycerol O-acyltransferase 1)
- DGAT2 (diacylglycerol O-acyltransferase 2)
- LIPA (lipase A, lysosomal acid type)
- LIPC (lipase C, hepatic type)
- LIPE (lipase E, hormone sensitive type)
- LIPF (lipase F, gastric type)
- LIPG (lipase G, endothelial type)
- LPL (lipoprotein lipase)
- MGLL (monoglyceride lipase)
- MOGAT1 (monoacylglycerol O-acyltransferase 1)
- MOGAT2 (monoacylglycerol O-acyltransferase 2)
- MOGAT3 (monoacylglycerol O-acyltransferase 3)
- MTTP (microsomal triglyceride transfer protein)
- P4HB (prolyl 4-hydroxylase subunit beta)
- PLB1 (phospholipase B1)
- PNLIP (pancreatic lipase)
- PNLIPRP1 (pancreatic lipase related protein 1)
- PNLIPRP2 (pancreatic lipase related protein 2 (gene/pseudogene))
- PNPLA3 (patatin like domain 3, 1-acylglycerol-3-phosphate O-acyltransferase)
- PNPLA4 (patatin like domain 4, phospholipase and triacylglycerol lipase)
- SLC27A1 (solute carrier family 27 member 1)

Link: http://www.hmdb.ca/metabolites/HMDB52790
